Organism: Homo sapiens
Source: miEAA, miRPathDB GO Biological process mature

microRNAs (4):
- hsa-miR-199b-5p
- hsa-miR-204-5p
- hsa-miR-5591-3p
- hsa-miR-9-5p

microRNA set: positive regulation of smooth muscle cell differentiation
